Gene list: MP:0001780 decreased brown adipose tissue amount
Species: Mus musculus
Database: Enrichr library MGI Mammalian Phenotype 2017
Set type: genes associated with a phenotype

Genes (34):
- Prkg1 (protein kinase, cGMP-dependent, type I)
- Pparg (peroxisome proliferator activated receptor gamma)
- Cdkn1c (cyclin dependent kinase inhibitor 1C)
- Pnn (pinin)
- Gpat3 (glycerol-3-phosphate acyltransferase 3)
- Ptpn11 (protein tyrosine phosphatase, non-receptor type 11)
- Ncoa3 (nuclear receptor coactivator 3)
- Stag1 (STAG1 cohesin complex component)
- Arid5b (AT-rich interaction domain 5B)
- Gpr68 (G protein-coupled receptor 68)
- Sra1 (steroid receptor RNA activator 1)
- Mark3 (MAP/microtubule affinity regulating kinase 3)
- Lipa (lipase A, lysosomal acid type)
- Fabp3 (fatty acid binding protein 3, muscle and heart)
- Gnas (GNAS complex locus)
- Cbl (Cbl proto-oncogene)
- Mlxipl (MLX interacting protein-like)
- Gcgr (glucagon receptor)
- Npy6r (neuropeptide Y receptor Y6)
- G0s2 (G0/G1 switch gene 2)
- Zdhhc13 (zinc finger, DHHC domain containing 13)
- Plin1 (perilipin 1)
- Sik3 (SIK family kinase 3)
- Agpat2 (1-acylglycerol-3-phosphate O-acyltransferase 2)
- Nipbl (NIPBL cohesin loading factor)
- Mark2 (MAP/microtubule affinity regulating kinase 2)
- Acta1 (actin alpha 1, skeletal muscle)
- Pou3f2 (POU domain, class 3, transcription factor 2)
- Pds5a (PDS5 cohesin associated factor A)
- Amer1 (APC membrane recruitment 1)
- Bscl2 (BSCL2 lipid droplet biogenesis associated, seipin)
- Taf7l (TATA-box binding protein associated factor 7 like)
- Adam12 (ADAM metallopeptidase domain 12)
- Pds5b (PDS5 cohesin associated factor B)
